Set: duodenum (part 1 of 2)
Species: Homo sapiens
Database: Harmonizome dataset HPA Tissue Protein Expression Profiles
Description: The first part of the small intestine extending from the pylorus to the jejunum. (BRENDA Tissue and Enzyme Source Ontology, BTO_0000365)
Set type: tissue
Association: protein-tissue associations by differential expression of protein across tissues
Measurement: protein expression by immunohistochemistry

High expression (4427):
CDC42EP2, POLR2G, CCDC126, ZNF385D, NYAP1, DDX24, RBM12B, SERP2, SERP1, ZC2HC1C, INPP4B, ZNF800, CRPPA, EGR3, SCP2, ARL6IP5, CENPT, MAPK8IP2, VKORC1L1, RAB11FIP3, LMF2, TYW2, KHK, PHF20L1, SREK1,
HPSE, OARD1, P3H1, HEXD, ROGDI, PHKA2, TRIM60, HTRA2, NCEH1, LGI4, SERPINE1, IFITM5, CHST5, CFAP61, CD244, B4GALT4, USP33, LOXL3, LOC102723962, PID1, GFRA1, GCLM, CSDE1, ARHGAP1, THG1L,
TRMT11, SLC25A6, SLC25A5, SLC25A4, RPS8, XPNPEP1, ACSM1, OAF, TMUB1, KCNC3, ARID4A, KIF2B, C19orf12, WDR20, NEK10, MDK, MRPL37, KDM6B, CDK18, PGP, KCNA10, MAP2K2, AP4E1, GLS, MGLL,
BTG1, ITGBL1, GCHFR, CDPF1, GLRX3, MIA2, RPS2, ZNF157, THNSL2, PLEKHG4B, SCN4A, HEBP1, MPZL1, FAT1, LYG1, OR52E2, CNOT9, RPS28, MUTYH, SLC33A1, FRYL, NUDT15, APOL6, LRP6, PREX2,
TRIM5, ETHE1, CHMP4C, CAPN15, CLVS1, CDC34, MOGAT2, FAM151B, TUFT1, ZDHHC20, PHRF1, MOGS, KRABD1, DGKD, YIF1B, RPS24, DSCR8, LSM5, HYAL3, RGS11, GTPBP6, MICALL2, SH2D1B, FBXL14, FZD10,
PARD6B, TRPV4, CDC20B, OR10S1, MMEL1, TOR4A, RAB35, TMEM160, PRIMPOL, DBNDD1, DNAJA2, P2RY1, LPCAT4, OPHN1, TRPV1, SHPK, DST, PIK3CD-AS1, RIPOR2, SLIT3, PANK2, SALL3, MFN1, MIR1915HG, ATP5F1C,
FUT6, FUT5, FUT3, CHIA, MFN2, ABHD15, RPP40, MSRB2, IER3IP1, PANX1, EXOC4, INO80C, ZBTB9, FICD, SERTM1, KIF13B, RGS9BP, KCNMA1, C21orf140, PTPN1, CRTAM, ZNF114, GGA1, SLC38A2, SLC4A3,
HPSE2, THADA, ACBD5, SACK1F, WDFY4, TFCP2L1, TMEM223, SLC5A10, PPP1R1C, ZNF776, TOR1AIP2, DAP3, CFAP251, JAKMIP1, TMEM201, ADA, CDH8, ERGIC2, PDP1, MRNIP, GLI1, PDE6D, GALNT14, AKR7A2, HYKK,
ELOVL7, PPM1A, RPUSD2, TRAPPC4, RNF157, COMMD9, QARS, TLCD4, XPOT, PDZK1, OAT, BTN2A2, UBXN11, KLHL3, RMI1, IGDCC3, NR1H4, DDHD2, IFIH1, ZFAND4, FGF19, BRD10, OR8U3, USPL1, BMS1,
TRIB3, NRXN3, CHST15, GBP7, CCK, CLDND1, STARD13, ITLN2, OR51G1, MIGA2, C1orf220, SMIM24, MRM3, ZNF548, HEATR5B, RAB10, MRPS24, UBE4A, CXCL11, PARP6, MAMDC4, PLAU, BCL2L15, GRP, NDEL1,
GNG12, MGME1, RUSC1, FRMD6, HSD3B7, TMPRSS11F, PUM1, FASLG, SLC2A6, CDH7, CRK, PLP2, POP5, SPATC1, VPS36, LOC102723650, H1-8, SLC6A5, LCMT2, ZNF160, UBE2G2, RASD1, DDC, MARK4, CCDC185,
CMC2, ALG12, ADAMTS14, PRRG4, PCDHB10, GUCY1B1, TRIM40, SDHAF3, PYROXD1, ZCCHC9, TECPR1, NFATC3, C9orf72, OGFOD3, HLA-DRA, HPGD, SDCBP2, IFIT1, EFHD2, KRABD3, PITHD1, PPP1CC, C8G, RAB20, NDP,
LRRC49, MRPL34, MAP2K6, MRPL14, CYP4Z1, SCARA3, TGFB3, ZNF471, HOXB6, SPRY4, RALBP1, GNE, YLPM1, DEFA6, PROKR1, WDFY3, AWAT2, CIMAP3, GPATCH3, SCRG1, FLVCR1, PYCARD, GC, DELE1, PFKFB2,
DUXA, SYNJ2BP, PRMT2, PRSS3, FLJ32790, PRSS1, ST7-OT4, TEX19, GHRL, RSPO4, ZDHHC8, MEP1B, COL24A1, C8orf44-SGK3, SGK3, FABP2, MKLN1, PPP2R5D, RBP2, NLRP6, SI, SCT, TMEM91, EVA1B, SLC4A7,
NAT2, S1PR2, CHMP5, G3BP1, QRFP, ZCCHC14, SNX31, SBDS, RBFA, LDLR, H2AZ2, EPX, GPD1, CORO2A, ACAT2, GTPBP8, KCNE5, DIMT1, EML6, RPL13A, SULT1A1, LRRC59, NME4, P3H4, ARHGEF40,
CCZ1, GCK, LINS1, TFB1M, PLPP3, DRC3, METTL24, HSD17B2, ACOX1, ABHD4, NPDC1, SULT1A3, REXO1, CDH10, EXT2, SLC10A7, CEP295, SFXN1, MAST3, SLC6A15, ADIRF, TXNDC12, ACCSL, NOD2, MOB4,
MS4A7, MET, COLGALT2, OTOL1, PARP11, NDUFB9, CYB5R4, LRRFIP2, LPAR5, TNIP2, LOC102723826, CCDC136, POMZP3, CLEC17A, HSD17B11, DENND2D, USH1C, ITPRID1, ADH4, FAM222A, FAM3B, ALPI, LOC100506713, TBX22, ENPEP,
LSM3, B3GALT5-AS1, PLA2G4A, LPGAT1, PTHLH, ECT2L, USE1, PTPN18, MRPL51, TNIK, ADGRB1, HCN3, NOL10, NIBAN2, OR4M1, MPST, GOLGA8S, GOLGA8K, PTPN3, IL37, PRR16, CMTR2, TEN1, CCDC32, RHOC,
KRT10-AS1, DEFB112, CASK, FRMPD1, TCHP, COXFA4L3, GLDN, DEFA5, SLC7A9, GIPC1, MRPL11, KRTAP21-3, CCDC112, ZBTB14, XKR4, ICE1, OR6K3, TPH1, ICE2, TRMT112, FUT8, ZCCHC4, SLC29A1, ARL6, AADAT,
HGF, RPS10, AP1AR, PHTF2, KIF1B, TLR5, BEST2, CILK1, B3GNT3, C15orf62, HSD17B7, ACER2, TMEM62, PPP1R12A, VAMP1, PTPRM, HRH2, REG3G, REG3A, CYP3A4, ULBP2, PTCD2, NAA10, TESPA1, FLRT3,
CALY, PRP4K, CIMIP6, PDX1, ZNF319, AGRN, SETD3, GABRA2, MAN2A2, CES3, REG1B, GPR12, ADAM22, VPREB3, TMEM185B, MYO1C, NMI, UPP1, LRRTM3, VWCE, TRAPPC6A, FASTKD3, BCO2, SH3YL1, CEP152,
MINAR2, SMIM3, RANBP1, MNS1, RPS10-NUDT3, HADHA, BPTF, TMSB15B, PPIL3, DTWD1, CES4A, OR8S1, AADACL4, MIB2, BTNL8, RBM27, UBR5, LGALS3, LDAF1, SLC25A52, SLC25A51, REG1A, OR4A47, DEFB129, ZNF43,
GUCA2A, ZNF571, GPR137B, C20orf96, TJP3, OTC, CDCA3, PEA15, PDLIM4, MCEE, PRAP1, CFAP46, APOA4, TMEM74B, CTC1, ABHD12, SCO2, IMPA1, NTMT1, FATE1, ZNF304, XKR9, ACAP3, LIAS, ISCA1,
OPA1, SLITRK2, TAOK2, ALG11, PLK4, KBTBD8, CTSO, TK2, C1QTNF12, ZNF641, OR52N1, PRRG3, LMO4, PAQR7, MAP3K20, TMEM38B, REEP6, SAR1B, MMRN2, WASF1, DAZ3, DAZ4, TREH, LIAT1, KLHL21,
CCDC63, CORO7-PAM16, CORO7, RSRC1, TMEM63C, PLSCR2, UGT1A6, CHMP4B, IGSF9B, DHX58, VLDLR, B3GNT2, GLCE, GPT2, PDCD2L, URGCP, DAB1, MED20, WNT16, CLRN3, RSKR, SPOPL, IL36B, SLC19A1, IQCB1,
GBP4, BAIAP2L2, KRTAP22-1, PGLYRP4, SORCS3, HNRNPUL2, TBC1D32, TRAPPC5, DPEP1, C1orf159, TMEM225, EPHA7, AVIL, CAPZA3, ATP1A4, PLEKHA2, LINC01118, CDX2, C8orf88, SPAM1, OR13A1, EME2, ALPG, LOC101929829, SH3BP5L,
CEP55, SLC35F5, RSPH6A, ZNF587B, LYSMD1, RAB1A, ZNF418, ZNF552, ZNF814, ZNF587, HTR1B, PEPD, SMPD3, CXCL16, CYP1A2, SKP2, TCP11X2, HMHB1, APOB, TCP11, ZNF395, RNF5, PLCXD3, CNGA2, IGF2BP3,
TUSC2, UTS2, OR4C16, SNX2, SLC28A2, CPNE3, RBM45, XPNPEP2, SRPRA, EOLA1, EOLA2, CCDC144A, RPP38-DT, MARK2, ZNF334, DDX56, TARBP1, CHAT, EYA3, FBXL7, RSAD1, PNOC, ALKAL2, CHMP1B, STOM,
FERMT2, ZNF219, SMIM20, ARL4D, FAM110A, ETV4, RPS6KA1, EFNA4, DUSP11, PLEKHG7, ING5, STXBP6, PLEKHA1, SEMA3A, APOLD1, GRID2, MGAM, HPS4, INTS4, KIAA1958, PLA2G4F, FRMPD2, FOXN4, KCNMB3, QSOX1,
VGLL1, SCYL2, ACO1, ESPN, TAFAZZIN, TRAF7, TRAM1, IFI27, EPHB2, TRPM4, TICAM1, LYPD2, HTR1A, TSPAN8, VPS26B, DUSP28, CCDC13, GPC4, OR52D1, ZC3H3, CENPF, DCTN5, LAMA3, UBFD1, SSTR1,
ENY2, KIDINS220, CABLES2, CFAP92, SLC2A2, EIF1AD, MAPKAP1, ZNF789, ITLN1, MAN2A1, EARS2, HTR4, OSGEP, MARK3, LETM1, GAK, NICOL1, IL3RA, SLC13A2, ZNF45, ALG3, SELENOS, FNIP2, FERMT1, ASB6,
QTGAL, TBC1D22B, MRGPRX2, ZBTB25, BUD31, METAP1, KRAS, P2RX4, TDRD1, ZSWIM1, ATP5F1E, MRPL9, TMC5, LILRA4, RTL5, SLC51A, IRX3, RGS21, ADAD2, MPPED2, ARHGAP39, GSDME, TPK1, KRABD2, TMED6,
ELMOD2, NAT16, LOC101927144, CSNK1G3, GPR45, CYBRD1, PYY, CLCA1, GPA33, PLCB3, EDARADD, HAPLN3, SLC4A5, ITM2B, ENTPD5, NOX4, CASP6, SLC25A13, TAGLN3, PCYT2, GGA2, CASP7, RAB34, MTM1, CLDN4,
MRPL18, HAUS4, ZNF736, TSC2, PRODH2, PSMB11, C9orf163, ALMS1, DGAT1, SDC4, ITGAD, QTMAN, CLN5, BEGAIN, RLIG1, SLC25A42, PDE4DIP, PARP12, CENPH, C22orf15, CLCN7, MT-ND4, PPFIA2, GPR4, CDH18,
TIMP4, PRDM10, LRIT2, ABHD8, SOFU1, RABEP2, CD40LG, FNDC3A, PPP1R1A, OSTF1, TYSND1, RHOT2, YTHDC2, OR10V1, PGM1, TMEM207, KIF3B, CCNJ, OLFM1, PNMA6A, FBLIM1, OLFM3, PRSS48, CPED1, TOX,
ARL6IP6, SQOR, PRM3, BMP4, SLF1, CAPN7, ZNF654, PCF11, RASL10A, TKFC, ORC6, POPDC3, VSTM2L, ACBD7, SMAD4, KCNK10, MRPL57, CKMT1A, CKMT1B, CMBL, C5orf63, MEGF11, ZP3, CARHSP1, HS3ST2,
ZNF774, OR2AT4, C10orf67, EXOC1, LPIN2, ALKBH8, MED16, RAPGEF6, CEP164, WDR18, GPC2, KREMEN1, PCDHGB3, RBM15, ERBIN, HDHD3, CYP2C19, TUBGCP4, PPIH, PRR23E, ANKRD29, ADD1, PUF60, ZNF511, ADAMTS6,
OCIAD2, HMCN1, RUFY1, GPM6A, MYO7A, CNTN6, ARL6IP1, C7, MYO7B, VTI1A, EIF2D, PIGX, KLF6, NOXA1, NANOGNB, MPLKIP, AHSP, ZNF547, PPP1R15A, RRM1, IST1, SPNS3, MRPS2, HOXC11, GARRE1,
ATG2B, CPNE7, SLIT2, KCTD9, CEACAM16, ZNF281, RNASEK, SLC5A1, COQ10B, DCSTAMP, BMP1, NT5DC1, VSIR, C21orf58, ADHFE1, CCDC107, SDR9C7, CLN6, NTN4, GAGE12C, GAGE13, GAGE10, GAGE7, GAGE12H, GAGE12I,
GAGE12B, GAGE12G, GAGE2E, AKR1B10, CDC42EP5, PHETA2, SLC25A22, TOMM5, PJVK, CYP2C9, DUSP19, FAM185A, ZBED2, UNC5D, VTN, ZNF648, LBP, DLL4, LGR6, VAX1, GALNT6, LIPA, HOXD12, PBLD, ZFHX2,
LRRC14, TP53INP2, ZNF214, RBKS, RTKN2, SHISAL2B, ELOVL1, R3HCC1, MTARC1, HTR1E, MEP1A, DTX3, PAGE4, ZNF546, NPTN, PBX4, IL18RAP, NEU2, IFI44L, OR4B1, MTCL2, XAF1, UGT3A1, SLC2A5, LRRC15,
BPIFB3, ABLIM3, GPC3, PTGES2, ACBD3, CSPG4, NAPRT, ZNF564, SLC67A2, DCTD, CCN2, TOMM20L, MPEG1, NEK1, ST13, S100PBP, THUMPD3, LRFN1, ADGRB3, MYOC, BAALC, SHROOM4, ERAP1, FAR1, GINS4,
MCUR1, NPY5R, SDF4, HNMT, FAM168B, CRYBG2, BBLN, NCAM2, SULT1E1, ZNF343, PCSK2, KCNAB2, HTATIP2, FBN3, EFNA1, ITGB4, TRIAP1, STRN, TRIO, TAPBPL, PCDHB15, ELAC2, ASIP, BCO1, FIBIN,
CA9, ARL16, DRC10, DCUN1D1, EGFL6, XPO5, UBE2U, ARMC1, SLITRK5, ETFDH, SPOCK1, FABP1, CTSE, TMCO4, RERGL, KIAA0319L, POGLUT2, LETM2, HELZ2, SFXN5, OTX2, PDLIM2, TIMM13, DZIP1, DNAJC16,
SEMA4B, CDH5, EMILIN3, PDK3, AIRE, SYNJ2, ITCH, AMFR, GCNT1, NRBP2, USP24, F11R, ARHGEF26, ZNF682, LOC93432, RESP18, GTF3C2, TMTC3, WNT2, HOOK2, FAM169BP, KLHL30, AOAH, TMEM87B, LYNX1,
RREB1, PPAN, SLC35E1, IYD, OR2V2, OR2V1, ATP6V1E2, CDH17, LOC100507353, PCBP2, KITLG, MINPP1, ZNF644, RABGGTB, ADGRA3, ZNF766, PGBD3, ERCC6-PGBD3, RNF128, PCOLCE2, PIGM, SCLT1, RIPK1, VPS37B, CNOT1,
EHBP1L1, GSDMB, RPS6KA6, RRP15, TMF1, SPRY2, ATP5F1D, COL9A2, DMBT1, CX3CL1, RHOBTB2, MAPKAPK2, PSMB10, POFUT1, DNASE1L2, DYNC2I2, WDR35, FCRL1, AZI2, TRIM47, WDR24, F2RL1, MINK1, ARHGDIG, SANBR,
ANKRD27, TMEM94, C9orf57, ABAT, FKRP, CFAP97D1, NLRP12, SCARF2, PCDH7, TRIT1, ZYG11B, MT1E, TEC, MCMDC2, HMOX1, TRPM1, ITIH6, PLD6, EEIG2, SIX2, CHRM4, TRIM41, AMTN, AZIN1, TMEM253,
CLASP1, TTC3, TDRD12, DUSP29, FANCB, CENATAC, TMEM151A, HIVEP1, SOBP, ABHD18, PLEKHS1, TXNDC17, NPNT, ADGRG1, FIRRM, LPP, CPT1A, LYPLA1, TRIML2, CFI, LONRF3, ATP12A, SLC16A1, GUCD1, SLC25A48,
ASB12, MTMR8, SLC15A5, ATP8B2, ARID5B, NQO2, SLC38A4, BCAR1, KIAA1549L, CTHRC1, RHBDF2, C11ORF48, SLC7A1, TAPT1, ZNF671, CBX4, FCHO2, RPS6KC1, B3GALNT2, ODAD2, ZMAT2, ZNF566, FPR2, TMEM221, NECTIN1,
ATP8A1, ACAA2, DNASE1, CEP295NL, EEFSEC, SLC2A11, SLC38A9, CFAP47, PPCDC, CDK17, BCKDK, WIPF2, IL5, SLC7A10, PACC1, GPR22, CREB3L3, LRRC4B, CRYL1, TASOR, CARMIL1, CTAGE9, EEIG1, CNTN1, GRN,
GNG13, NASP, JADE2, SEC22C, VNN3P, RAB39B, SHE, VIL1, F7, CLXN, ZNF541, PLPP2, SST, ETFA, RIT1, YBEY, PBRM1, MRPS5, PIGZ, ZFYVE26, PSD, TRIM42, EPHB4, NCKAP1, CNPY3,
MLPH, UNC45A, NKAIN4, CEPT1, NLE1, LRRK1, EPHA8, INPP5K, MRPL13, SPG21, GRAPL, LOC102723473, TMEM154, OXCT2, MKKS, MTTP, ZIC4, CYP4V2, SKIC3, NALF1, ADAM30, MED9, PARP10, MARCHF8, RSAD2,
RPL17, BRS3, POC1A, FKTN, VARS1, C3orf36, SGCD, SRBD1, CASP4, KLF7, DEGS1, ADRA1D, CDCA5, CPT2, PYROXD2, TPGS2, NAAA, KRT20, CCDC43, METTL18, ADA2, ZC3H12D, ZNF576, STARD9, KNOP1,
VPS37D, NEUROD4, COL27A1, MRPS18C, NAA16, BIVM-ERCC5, MYORG, DPM3, RGL4, PBXIP1, KLHL35, ANAPC2, PPIC, MGST2, CCDC18, MED11, COCH, RHBDL2, SLC60A2, PDC, LINC03040, SNTB1, RAB15, TSKS, ATG3,
FA2H, SYCE1L, RNF186, FBXO31, ERCC5, HBEGF, DLC1, BRI3, VANGL1, MLEC, MSL3, MISP, NPAP1, GPC1, KIFBP, NDUFAF8, TMEM203, SLCO1A2, NAF1, VAV2, SPATA2, FBXL13, GLP2R, GALC, GPN3,
NRN1L, RNF187, CCBE1, PDIA6, AFG2A, TNMD, CFAP69, IL15RA, SPATA13, UNC93B1, CAT, PEX11G, TREML2, GPHN, ENTPD2, RBPMS2, PTRHD1, ENPP6, SCARA5, LAMC3, WNT9A, ACBD4, ACADSB, PCMTD1, FBXO47,
GRM3, PCK1, SCGN, NUDCD2, ZNRF3, COL2A1, EIF4ENIF1, TXNRD3, SULT1B1, CDC25B, RNF166, TESMIN, ACE2, DDX28, TNFAIP1, WEE2, CD248, PMPCB, SPATA12, USP43, TMT1B, SCG5, HPCAL1, NCALD, KCNQ1,
LRRC27, CSNK1G1, CDC14B, TMPRSS5, LRRC42, ECE2, DACH2, ZNF444, CDHR5, LRRC32, ZDHHC2, TSPAN7, BLOC1S1, CLIC1, RAD51AP1, RASA4, RASA4B, FGD4, SLC22A12, NDUFS3, SYCE1, YRDC, SKA1, NOTCH1, MOK,
AP4B1, ZNF397, MAFG, METTL21A, YIF1A, PRORP, KAT5, NETO2, COX4I1, MYT1L, SRSF4, NDUFC1, SHROOM2, ST6GALNAC4, GLT1D1, GFI1, PRTG, C16orf95, PRSS12, ST7L, OTOR, ARPIN, EIF4E3, TP53I11, SLC28A3,
BCL2L14, SHISA7, CHCHD1, HMOX2, TMPRSS11D, KRTAP22-2, CMTM1, CYFIP2, ZNF620, AGR3, WNT2B, AGMAT, TNFSF10, RTN4IP1, LOC285095, SLC44A2, CLEC2D, CCDC66, NPY4R, ADGRL3, SYN3, OTOP3, EFHC2, CASP3, ENTPD8,
CCRL2, SPMIP3, MAP7D1, PCNX3, WNK3, SETD4, KLF16, MSS51, MED31, LOC388210, AKAP19, RBBP9, ZNF512B, KIF19, IFI6, LOXL2, TNFRSF13B, ACE, ATL2, CNEP1R1, PLCL1, MRPL36, SPATC1L, WNT8A, DENND4C,
ARHGAP42, ENPP7, CDHR2, PRSS36, DPY19L4, POLR3C, ATG12, HENMT1, SPINK4, FUCA1, C19orf18, AKR1C4, DCLK2, ATP5MGL, ATP5MG, SLC37A1, ATP7B, DTHD1, ANXA13, DCAKD, CCN1, EIF2B5, REV1, IQCC, SERPINA1,
CFTR, CALCRL, RRM2, GRSF1, TMEM87A, UGT3A2, DCST1, ZNF19, PCSK1N, CPNE5, NDNF, C6orf163, GSTZ1, GART, MRPS14, PDXK, SPATS2, CYP27A1, SNX18, WFDC3, DEFB121, SLC18A2, TFF3, TPRKB, CHST2,
SLC27A2, MGAT2, KIF6, SPC25, LOC101930059, MORN5, CTXN2, ADAMTSL2, VRTN, NEBL, DERL1, SLC6A11, AXL, PRPF38A, GPSM1, LINC02875, RNF2, FADS3, MRPS30, IQCK, GINM1, SEL1L3, ABR, PRUNE1, FOXO3,
GRAMD2A, ACADVL, SPHKAP, FZD8, PIP5KL1, DBF4B, PTCD3, SMC4, LOC102724876, LMBRD2, ZNF383, GMNN, SLC37A2, PSORS1C1, COX16, CLCN2, CD151, NXPE4, HSD17B4, ZMYND11, FGF10, GPD1L, CPSF3, TNFRSF21, HSD11B2,
HMGCS1, IGFBPL1, MAP4K5, IL13, ARL4C, NAA38, WNK2, ACACB, TNKS, RPL28, NDUFB3, PPP5C, TIMM50, EDAR, ZNF791, FAM156A, SLC9C1, EMC8, NAIP, DHRS4, SLC11A1, PTPRQ, CDKN2B, PCK2, AKIRIN1,
MCM2, METTL17, FBXW2, TACC3, LGI3, CYP20A1, SSH1, CD1E, ARHGEF9, MGAT4B, MID1IP1, ANKFY1, ZNF519, MMP23B, RPL23A, OR4K15, SEC22A, SMG1, HADHB, RABEPK, CBLC, FOXS1, TTC19, DDRGK1, GAREM1,
EIF4B, FXYD4, SLX1B, ADCY10, CHADL, RASSF9, MIIP, TBR1, PCDH17, MRPS15, PBK, PLA2G6, RPIA, EFCAB5, GNA13, OR51D1, NHLRC2, ABCB6, CNTLN, NF2, PMS1, ALDH5A1, UBQLNL, IGBP1, RPUSD3,
PRSS55, LASP1, FH, SOWAHA, PLA2G12A, SCAPER, GEM, FASTKD4, PMFBP1, OR10J3, MUC1, GOLPH3, ZDHHC24, LRRC72, SCN9A, SECTM1, DDX6, RUNDC1, USP14, DISC1, SLA, ZNF217, ZNF816-ZNF321P, UGDH, RFESD,
TMEM247, CPTP, RPP38, CCKAR, SPRING1, BCL6B, IL6ST, TEX14, MIR1-1HG, WIPF3, SNX7, SPACA9, SLC30A7, KLF15, H4C3, H4C12, H4C8, PPP1R3D, SCIN, ALOX5, DCAF8L1, TMEM37, TRAIP, VNN2, ANAPC13,
IGSF9, ADGRG7, SOS2, MBTPS1, GGCT, MRPL39, KLC3, PRMT5, IER3, MAP9, CNST, CCND3, PFKFB3, PCDHB3, TNFRSF9, PDCD5, S1PR3, MED21, ACY3, ZNF324B, SYNGR3, C18orf63, SLC25A38, MALRD1, YBX3,
CCR4, C12orf71, LOC401040, SLBP, CHRNA10, PRPF40A, HS2ST1, BNIP1, WDR89, RABIF, CTAGE8, AMIGO2, CRACD, RFPL4B, NSUN3, GOLM1, LRAT, IMMP1LP2, IFT27, NOCT, KDM5A, MYO18A, ST8SIA6, ECHDC3, SLC22A14,
SUMF2, MAGI3, SSTR2, GSG1L, GALK1, FAM47A, PRKAA1, FBXO10, S1PR5, UNC5C, SPESP1, SAPCD2, EFNA5, FRMD4B, ATRN, AARSD1, RMC1, RNF10, AGBL1, ATP2A3, CAMK1G, CDK13, PTGIS, ASPM, TRAPPC8,
CHRNA1, GDAP1, SNX17, OSBPL7, BBS12, ADGRA2, MINDY1, ZNF484, ACAP1, TMEM92, BANF2, FAM131C, ZBTB42, OPRK1, SYP, CCDC30, RAB3C, NRSN2, FCSK, DMRT3, ARHGEF16, RAB31, ANPEP, FHIP1A, FSD1L,
ACSM2A, ACSM2B, SHLD1, TNFRSF6B, UBALD1, EPB41L5, GPR183, C10orf126, DET1, UNKL, BPNT1, SPMIP5, KLC2, LRRC3, LHFPL5, ALPK1, NAP1L5, TTLL13, GCN1, PDZD11, ATXN7L3, STAU2, RALGPS2, MUC3A, UBE2QL1,
TSPAN2, MACIR, CIDEB, EMILIN2, PCIF1, TTC23, SLX9, DLX3, CHST10, TMEM82, SLC5A2, IGFBP3, FOXF1, LRRC40, ZNF77, FYCO1, PTGES2-DT, GALT, SDC1, CHGB, EXOSC8, CHRNA7, INSYN2B, ACSL6, TAF6,
BEND7, PRAC1, IKZF4, MRPL15, KRIT1, ALAS1, PIK3R4, PLCG1, ZNF438, ZDHHC1, AS3MT, CCDC82, ARSK, CCNL1, AZIN2, PDIK1L, IKBIP, STK35, SMDT1, ZKSCAN2, PAQR6, RGS5, TNRC6A, PCDHA4, RNF212,
PIP5K1B, C1orf226, KDM1B, SMIM7, ODAD3, MPV17L, PRRC2C, CLIP2, PLA2G2D, SNX27, ZNF846, IL1R2, EXTL1, GLCCI1, USB1, TLE3, KLHL6, MARF1, PPP4C, EDRF1, CDR2L, ONECUT1, LRFN5, NLRP2, PPP1R21,
MAD1L1, ST6GALNAC1, CNR2, KRT222, ADGRL1, EMID1, SLC68A1, TPH2, OTUD4, HSD17B12, PRELID1, CCND2, IQCJ, ARHGAP11A, PI4K2B, ZNF417, SPAG5, CEP290, TTC7A, LOC102725513, PRTFDC1, SNX25, CDKL4, UEVLD, MOB3C,
MOB3B, MOB3A, ZNF585A, ZNF585B, IP6K1, SPATA6L, SPA17, THAP7, TMEM106C, SPEF1, TNFRSF10A, TMX3, IMPDH2, PPDPF, CKLF-CMTM1, ST6GAL2, AGPAT5, RASL12, KTI12, LRRC74A, XRRA1, NDUFAF5, MYBL1, AHCYL1, KLF4,
MAGEA10, ACTR2, LOC102724536, EI24, PKN1, ITIH3, THOP1, DEFB133, PGK2, OR2B11, KLHL7, ERP44, RAB19, TMC4, ATP11C, ANKRD10, SIX6, FBXW5, GLRA4, FOXJ2, UQCC6, HLA-DOB, STRIP2, ZNF891, ZNF581,
VPS26A, KRT25, HAX1, HACD1, KCTD10, NRK, NALCN, VASH2, TPCN2, CADM4, PLAAT3, PLAAT2, JKAMP, SERINC1, CDH9, EPHA6, PAPLN, RAP1GAP, GAB4, TMIGD2, SRRM4, APOL1, PLET1, PGF, ELP3,
HPS5, LYN, CMTM3, NT5DC2, MT1A, TNK2, GLOD5, RETREG2, SLX4IP, TLDC2, PRDX3, IHO1, PAQR9, KCTD19, TMC1, GATAD2A, PRKD3, VPS35L, ZNF638, RPLP0, MYH15, MSTO1, GPR176, ADAMTS15, ARMC9,
LRTM2, ZNF622, STEAP2, SPINK9, CBFB, OR8D1, TGIF2LY, SLC24A2, WNT3A, TPP2, ROPN1, PARM1, DCAF13, GAL, DLGAP2, WDHD1, SMYD2, NOL8, ABHD11, COQ3, WDR19, EBP, RPN2, CDK2, CCDC172,
RBM20, MRPL44, LBR, TRPT1, MCCD1, ACKR2, TMEM120B, SHROOM3, REC8, FIBCD1, GCNT4, OR2K2, AKR1B15, SPINK7, AADAC, LNX2, SVEP1, SNX1, C18orf54, OPLAH, NUCB1, SPSB3, KBTBD12, MCOLN1, REDIC1,
MUC4, FOCAD, TMED10, CALML4, DHH, TBC1D15, IL12RB2, RNF126, MS4A18, CT62, HYLS1, CROT, LRRC3B, NME6, BCDIN3D, IGFALS, IL15, LINC01098, DNAJC21, WFDC8, CHRDL2, RNF144B, AAR2, CDC42EP1, LYSMD2,
AGGF1, OR10X1, RET, CDK5RAP3, ASZ1, TTC38, DPH3, SLC3A1, PSTK, C11orf52, PKP3, DHX34, JAK2, TRIM77, CHMP2A, KCNN2, CFAP221, C10orf71, CFB, SACM1L, ZNF793, EIF4G2, HYOU1, S1PR4, USHBP1,
TBC1D1, HMGCS2, MYO1E, CHAF1A, KRTAP9-8, KRTAP9-9, KRTAP9-2, KRTAP9-3, KRTAP9-4, KRTAP9-6, KRTAP9-7, CAPN12, ARHGAP32, TAMALIN, ZNF496, VILL, RPS9, VPS35, IL40, MTFR1, TMEM156, CCDC7, CMKLR1, FAHD1, PPP6R2,
RBM47, RPL19, PLXNB1, ST3GAL1, CGREF1, ZNF813, CSTPP1, AK2, SLC22A16, CENPV, H1-5, PRSS22, RAP1GAP2, EXD1, ROPN1B, KCNK17, ZDHHC7, IFT46, APIP, COL4A2, ABHD17B, HNF4A, GDI1, MOB1A, MOB1B,
TRIM37, CNIH3, OR6P1, DBNDD2, CLEC14A, NUFIP1, RSPH10B, RADIL, PSMB1, DNAAF11, LHFPL1, GRTP1, SLC14A1, ZNF619, REN, RCHY1, PKD1L1, MLXIP, MECR, CHDH, UBALD2, ELAPOR1, PLSCR5, CCDC15, MDGA2,
ABHD1, MCL1, SMCO4, YIPF4, LIX1, CTU1, ZNF697, SACK1B, ACTR3C, FHIP2A, ZFYVE9, ZYG11A, DMP1, HHIPL1, EIF4E2, MCM6, DNAJC27, PCDHA8, WNT6, TM4SF4, DENND11, SLC12A2, FBXO8, SLC6A3, WDR88,
S100A14, RAD23A, AKAIN1, PEX13, VSTM1, PSAPL1, NUP214, CRACR2B, ZNF142, FMO5, ZNF749, RCBTB1, SERPINB5, INPP5A, GUCA1B, LRRC69, LRRC17, MINDY3, BTBD16, PMVK, KHDC4, LMNTD1, NHERF1, PKNOX1, RNF25,
MTFMT, LCN15, OGN, FFAR3, FKBP7, CCPG1, MAML2, STX4, FHL5, CTPS2, EBPL, GET3, ZNF577, GMDS, TIMELESS, NOSTRIN, UHRF2, PRRX2, PXYLP1, REEP5, GIMAP1, PNPLA5, ZFPL1, ALPK2, SP6,
CLDN5, CCDC121, PAK5, PDE3A, ZCCHC18, AXDND1, TMEM190, GRAMD1A, SPMIP8, TTYH1, ITPK1, LOC100652824, ECHDC2, DNAJC18, ABCB4, KYNU, YWHAQ, DNAAF6, TP53I3, ZNF90, NLGN4Y, NLGN4X, RAC1, DMRTA1, ACP6
